Organism: Sus scrofa
Source: miEAA, miRBase Chromosomes precursor

microRNAs (1):
- ssc-mir-10383

microRNA set: Chromosome UScaf4309
